Structure: superior atrioventricular endocardial cushion
Species: Mus musculus
Database: Alliance of Genome Resources curated wild-type expression
Identifier: EMAPA:36725
Parent terms: is a atrioventricular endocardial cushion
Aspect: anatomical structure

Genes expressed here (3):
- Tgfbi (transforming growth factor, beta induced): (TS20, RNA in situ) PMID:10913330
- Flna (filamin, alpha): (TS19, immunohistochemistry) PMID:20549728
- Dchs1 (dachsous cadherin related 1): (TS19, RNA in situ) PMID:26258302
